# PBMC-L3-CD4+ Cytotoxic T

Organism: Homo sapiens
Source: Enrichr library Azimuth 2023
Set type: marker genes of a cell type
Resource: https://azimuth.hubmapconsortium.org/

Genes (9):
CCL5 CST7 S100A4 GNLY GZMA IL7R IL32 CD4 FGFBP2
